Organism: Mus musculus
Source: miEAA, GO Annotations indirect mature

microRNAs (3):
- mmu-miR-709
- mmu-miR-298-5p
- mmu-miR-1896

microRNA set: regulation of bile acid secretion (GO:0120188)
